# GO0035414 negative regulation of catenin import into nucleus

Organism: Mus musculus
Source: miEAA, miRWalk GO mature

microRNAs (8):
- mmu-miR-124-3p
- mmu-miR-149-5p
- mmu-miR-223-3p
- mmu-miR-26a-5p
- mmu-miR-297a-5p
- mmu-miR-324-3p
- mmu-miR-34b-5p
- mmu-miR-9-5p
